Gene list: TAT protein transport complex
Species: Homo sapiens
Database: Enrichr library Jensen COMPARTMENTS
Set type: proteins located in a subcellular compartment
Resource: http://compartments.jensenlab.org/

Genes (36):
- MNAT1 (MNAT1 component of CDK activating kinase)
- ELF3 (E74 like ETS transcription factor 3)
- BSG (basigin (Ok blood group))
- YME1L1 (YME1 like 1 ATPase)
- ISCU (iron-sulfur cluster assembly enzyme)
- UQCRFS1 (ubiquinol-cytochrome c reductase, Rieske iron-sulfur polypeptide 1)
- FLNA (filamin A)
- COX5A (cytochrome c oxidase subunit 5A)
- ZNF77 (zinc finger protein 77)
- ATOH7 (atonal bHLH transcription factor 7)
- SLC16A8 (solute carrier family 16 member 8)
- FUT2 (fucosyltransferase 2 (H blood group))
- KLHDC2 (kelch domain containing 2)
- SIRPA (signal regulatory protein alpha)
- LLGL1 (LLGL scribble cell polarity complex component 1)
- CD248 (CD248 molecule)
- EAPP (E2F associated phosphoprotein)
- APEH (acylaminoacyl-peptide hydrolase)
- GRPEL1 (GrpE like 1, mitochondrial)
- ADCK2 (aarF domain containing kinase 2)
- CTNNBL1 (catenin beta like 1)
- CRYZ (crystallin zeta)
- PMS1 (PMS1 homolog 1, mismatch repair system component)
- SAMM50 (SAMM50 sorting and assembly machinery component)
- STX1A (syntaxin 1A)
- ESX1 (ESX homeobox 1)
- NLRC4 (NLR family CARD domain containing 4)
- FLII (FLII actin remodeling protein)
- SRR (serine racemase)
- OMA1 (OMA1 zinc metallopeptidase)
- DUSP5 (dual specificity phosphatase 5)
- HSPD1 (heat shock protein family D (Hsp60) member 1)
- LAP3 (leucine aminopeptidase 3)
- TYR (tyrosinase)
- PVR (PVR cell adhesion molecule)
- FES (FES proto-oncogene, tyrosine kinase)
